# blood protein disease

Organism: Mus musculus
Source: Alliance of Genome Resources disease annotations
Evidence codes: IEA electronic annotation

Hematologic diseases caused by structural or functional defects of BLOOD PROTEINS.

Associated genes (12):
- Hp (haptoglobin): implicated via orthology, IEA based on HP (Hsa)
- Apoa1 (apolipoprotein A-I): implicated via orthology, IEA based on Apoa1 (Rno)
- Kng2 (kininogen 2): implicated via orthology, IEA based on Kng1 (Rno)
- Reg2 (regenerating islet-derived 2): marker via orthology, IEA based on REG1A (Hsa)
- Reg1 (regenerating islet-derived 1): marker via orthology, IEA based on REG1A (Hsa)
- Rps6kb1 (ribosomal protein S6 kinase B1): implicated via orthology, IEA based on Rps6kb1 (Rno)
- Lipc (lipase C, hepatic type): implicated via orthology, IEA based on Lipc (Rno)
- A2m (alpha-2-macroglobulin): marker via orthology, IEA based on A2m (Rno)
- Alb (albumin): implicated via orthology, IEA based on ALB (Hsa), Alb (Rno); IEA based on ALB (Hsa)
- Gh (growth hormone): implicated via orthology, IEA based on GH1 (Hsa)
- B2m (beta-2 microglobulin): implicated via orthology, IEA based on B2M (Hsa)
- Il17f (interleukin 17F): implicated via orthology, IEA based on IL17F (Hsa)

Further genes annotated to more specific terms (215):
Abcb1a, Abcb1b, Abcg2, Abcg3, Ace, Ackr1, Ada, Aicda, Alad, Apob, Apoe, Aptx, Bcl11a, Bcl2l10, Blnk, Btk, C3, Cbl, Cbx7, Ccn1, Ccnd1, Ccnd2, Ccnd3, Cd19, Cd36,
Cd40, Cd40lg, Cd46, Cd79a, Cd79b, Cd81, Cd86, Cdkn2a, Cdkn2b, Cfb, Cfhr1, Chi3l1, Cr2, Crp, Ctla4, Cttn, Cxcl10, Cxcr4, Cyp1a1, Cyp2c29, Cyp2c37, Cyp2c38, Cyp2c39, Cyp2c50, Cyp2d10,
Cyp2d11, Cyp2d12, Cyp2d22, Cyp2d26, Cyp2d34, Cyp2d40, Cyp2d9, Dclre1c, Dis3, Dock8, Dsg2, Eng, Ephx1, Ercc1, Ercc2, Exosc2, F2, F3, Fasl, Fcgr2b, Fcgr3, Fcgr4, Fgg, Flt3l, Fto,
Gch1, Gpx1, Gpx3, Gstm1, Gstm2, Gstm3, Gstm6, Gstp1, Gstp2, Gstp3, Gstt1, H19, H2-Ab1, Hba-a1, Hba-a2, Hbb-b1, Hbb-b2, Hbb-bh0, Hbb-bh1, Hbb-bh2, Hbb-bs, Hbb-bt, Hbb-y, Hfe, Hk1,
Hmbs, Hmox1, Hyou1, Icam1, Icos, Ifng, Ifnl2, Ifnl3, Igf2r, Ighm, Igll1, Ikbkg, Ikzf1, Il10, Il1a, Il1b, Il1rn, Il21, Il21r, Il4ra, Il6, Il6ra, Il6st, Irf2bp2, Irf4,
Irf8, Kras, Lig4, Lrba, Lrrc8a, Maf, Mbl2, Mefv, Met, Mir155, Mir17, Mir320, Ms4a1, Mthfr, Mtr, Mtrr, Mvk, Myc, Myd88, Nefh, Nfkb1, Nfkb2, Nfkbia, Nono, Nos3,
Notch2, Nox1, Nppb, Nqo1, Nras, Oas1a, Oas1b, Oas1c, Oas1d, Oas1e, Oas1f, Oas1g, Oas1h, Pecam1, Pf4, Pgf, Pik3r1, Pml, Polr1g, Pon1, Pramel13, Prkcd, Proc, Pros1, Ranbp2,
Rbp1, Robo1, Sec61a1, Sel1l, Serpinc1, Serpine1, Sh3kbp1, Slc39a7, Slc4a1, Sod2, Sparc, Spi1, Spp1, Spta1, Stat3, Stat6, Tcf3, Tcn2, Tert, Tfpi, Tfrc, Tgfb1, Tnf, Tnfrsf10b, Tnfrsf11a,
Tnfrsf13b, Tnfrsf13c, Tnfrsf17, Trp53, Tslp, Tyk2, Tyms, Ung, Vegfa, Xdh, Xpo5, Xrcc3, Xrcc4, Xrcc5, Zfp341

Identifier: DOID:620
Synonyms: blood protein disorder; blood protein disorders
Parent terms: is a hematopoietic system disease
Child terms with annotated genes: sickle cell disease (50); dysgammaglobulinemia (19); protein S deficiency (2); agammaglobulinemia (46); antithrombin III deficiency (1); protein C deficiency (2); Hypoproteinemia (1); Paraproteinemias (126); Hypergammaglobulinemia (11)
